guanosine catabolic process
Saccharomyces cerevisiae S288C, Gene Ontology annotations

The chemical reactions and pathways resulting in the breakdown of guanine, guanine riboside, a nucleoside with a wide species distribution.

Identifier: GO:0046115
Synonyms: guanosine breakdown; guanosine catabolism; guanosine degradation
Parent terms: is a guanosine metabolic process; is a guanosine-containing compound catabolic process
Aspect: biological process
Evidence codes: IBA biological aspect of ancestor; IMP mutant phenotype

Genes annotated directly (2):
- PNP1 (purine-nucleoside phosphorylase): involved in, IMP PMID:11466296; IMP PMID:23670538; IBA
- PRM15 (phosphoribomutase PRM15): involved in, IMP PMID:23670538
